Mismatch Repair Cancer Syndrome 4
Rattus norvegicus, Rat Genome Database disease ontology annotations

Identifier: DOID:9003685
Synonyms: MMRCS4
Parent terms: is a mismatch repair cancer syndrome
Evidence codes: ISO sequence orthology

Genes annotated directly (1):
- Pms2 (PMS1 homolog 2, mismatch repair system component): ISO from OMIM; ISO from ClinVar PMID:10763829
